# mRNA_ZFP42_19618472

Organism: Homo sapiens
Source: Harmonizome dataset ESCAPE Omics Signatures of Genes and Proteins for Stem Cells
Set type: PubMedID
Association: gene-PubMedID associations by PubMedID of publication reporting gene signature
Measurement: association by data aggregation

Positive association (132):
PTGS2, KCNJ15, PPM1M, PYCARD, BIRC6, TRIB2, TAGLN, SOS1, MMP14, KANSL1L, LIN7B, EDN1, MBD2, SOX4, TGFB1I1, WDR19, GAP43, RPRD2, CCN4, LRRFIP1, PTX3, OBSL1, PAX6, NOX4, COL1A2,
PRDX2, SOX11, PDGFB, CNN1, SEMA3E, C6orf118, VAV1, MAF, SELENON, CDKN2B, KLHL23, ENDOD1, ALCAM, LPP, WT1, TWIST1, P3H4, STUB1, MARCKS, TGFB2, FLRT3, ADAMTS5, EVL, TNFRSF12A, SPATA24,
HPCAL4, PPFIA4, KLHL30, GRIN2B, ONECUT1, GBP1, TLCD3A, RUNX1T1, KCNH8, LRRK1, CSTF1, IRAK1, SGMS2, CHID1, MKNK2, ZFHX3, FZD2, CCND2, CRYAB, GBP2, NFKB2, ETS1, ATG16L1, SERPINE1, LPCAT1,
GRIP1, CLCN5, LGALS7, FXYD6, SEPTIN4, ANKDD1B, TGFBI, CD44, ARL4C, COL1A1, SHROOM3, TMCC3, CD99, ARAP3, IGF2BP3, STIM1, SLC35B4, COL8A1, TPM2, CCNT2, MCOLN3, LRRC39, TMEM130, CAV1, TOX3,
RAF1, EPHA4, ACTA1, BNIPL, FOSL2, ZEB2, HS6ST2, PRSS23, HPCA, XIST, FRMD4B, MATN3, POU2F3, WDFY1, PTPRJ, BDNF, ACTC1, CLDN7, GULP1, CCL25, MIIP, KMT2E, KRT8, RUFY3, THBS1,
RBCK1, ETAA1, CASTOR2, NFIA, VAMP5, EGFR, PEA15

Negative association (60):
- NRIP1 (nuclear receptor interacting protein 1)
- NAV3 (neuron navigator 3)
- ITGA1 (integrin subunit alpha 1)
- TAL1 (TAL bHLH transcription factor 1, erythroid differentiation factor)
- EIF1AX (eukaryotic translation initiation factor 1A X-linked)
- SYT1 (synaptotagmin 1)
- SLC6A1 (solute carrier family 6 member 1)
- HCFC2 (host cell factor C2)
- TBCA (tubulin folding cofactor A)
- DDX1 (DEAD-box helicase 1)
- HSPE1 (heat shock protein family E (Hsp10) member 1)
- CD84 (CD84 molecule)
- GJB6 (gap junction protein beta 6)
- CCER1 (coiled-coil glutamate rich protein 1)
- TAC4 (tachykinin precursor 4)
- G6PC2 (glucose-6-phosphatase catalytic subunit 2)
- NEK6 (NIMA related kinase 6)
- FKBP1A (FKBP prolyl isomerase 1A)
- CYSLTR2 (cysteinyl leukotriene receptor 2)
- MAP3K21 (mitogen-activated protein kinase kinase kinase 21)
- KLHL14 (kelch like family member 14)
- FIGNL1 (fidgetin like 1)
- ZFX (zinc finger protein X-linked)
- ODAM (odontogenic, ameloblast associated)
- HMX3 (H6 family homeobox 3)
- WDPCP (WD repeat containing planar cell polarity effector)
- PLAA (phospholipase A2 activating protein)
- PTGS1 (prostaglandin-endoperoxide synthase 1)
- IGSF23 (immunoglobulin superfamily member 23)
- PPFIA2 (PPFI scaffold protein A2)
- RAB6B (RAB6B, member RAS oncogene family)
- SAMHD1 (SAM and HD domain containing deoxynucleoside triphosphate triphosphohydrolase 1)
- ZKSCAN4 (zinc finger with KRAB and SCAN domains 4)
- ZC3H6 (zinc finger CCCH-type containing 6)
- CCNE2 (cyclin E2)
- MDM2 (MDM2 proto-oncogene)
- TMEM43 (transmembrane protein 43)
- TYRP1 (tyrosinase related protein 1)
- E2F5 (E2F transcription factor 5)
- ACLY (ATP citrate lyase)
- SCN3A (sodium voltage-gated channel alpha subunit 3)
- ARG2 (arginase 2)
- CD151 (CD151 molecule (Raph blood group))
- TF (transferrin)
- DGCR6 (DiGeorge syndrome critical region gene 6)
- CRHBP (corticotropin releasing hormone binding protein)
- SCN2B (sodium voltage-gated channel beta subunit 2)
- SLC52A1 (solute carrier family 52 member 1)
- UTY (ubiquitously transcribed tetratricopeptide repeat containing, Y-linked)
- ALDH2 (aldehyde dehydrogenase 2 family member)
- USP53 (ubiquitin specific peptidase 53)
- SEMA5A (semaphorin 5A)
- CCDC146 (coiled-coil domain containing 146)
- CIMIP2A (ciliary microtubule inner protein 2A)
- NSUN3 (NOP2/Sun RNA methyltransferase 3)
- IL7 (interleukin 7)
- RAB3IL1 (RAB3A interacting protein like 1)
- GNG12 (G protein subunit gamma 12)
- DLX2 (distal-less homeobox 2)
- MLLT6 (MLLT6, PHD finger containing)

Study: PMID:19618472
